GO term: negative regulation of carbohydrate metabolic process
Species: Escherichia coli K-12
Database: Gene Ontology annotations
Description: Any process that stops, prevents, or reduces the frequency, rate or extent of the chemical reactions and pathways involving carbohydrate.
Identifier: GO:0045912
Synonyms: down regulation of carbohydrate metabolic process; down-regulation of carbohydrate metabolic process; downregulation of carbohydrate metabolic process; negative regulation of carbohydrate metabolism
Parent terms: is a regulation of carbohydrate metabolic process; is a negative regulation of metabolic process
Regulates: negatively regulates carbohydrate metabolic process
Aspect: biological process
Evidence codes: IDA direct assay; IPI physical interaction

Genes annotated directly (1):
- crr (Enzyme IIA(Glc)): acts upstream of or within, IDA PMID:16453452; IDA PMID:2250006; IPI with malK PMID:23821551; IDA PMID:2985549
